# GSU

Organism: Homo sapiens
Source: Harmonizome dataset DepMap CRISPR Gene Dependency
Set type: cell line
Association: gene-cell line associations by sensitivity of cell line to gene knockdown
Measurement: relative cell proliferation

Stomach Adenocarcinoma cell line (Cancer Dependency Map)

Genes (746):
ABCB9, SRRM4, CAMK1G, SH3YL1, ZCCHC4, SERPINB12, TRIM42, MRGPRE, IL31, TTLL2, UBE2G1, ZNF596, MAP3K2, PSTPIP1, TANC1, THAP4, FBXO21, SLC35G6, TAOK3, ZNF430, FAM120C, ARHGEF35, CCDC92, FUT5, AP3D1,
C2orf78, TMEM185A, AIFM2, FIZ1, BCL9L, RAB11FIP3, OR4C15, IAH1, SCGB3A2, CAND2, CTAG2, C5, GSTO2, TICAM1, HCAR1, RILPL2, DENND11, FAM117B, FLT3LG, DMKN, AREL1, SLC24A4, UNC119B, PRLHR, BAMBI,
COL1A1, SYNGR4, CYP2W1, CASP9, SPATA21, NHLH2, KATNA1, CAMKK2, SERPINC1, SPHKAP, ANAPC7, ENO3, RHOB, PITPNM2, HMMR, CUL4A, SALL3, P2RX4, ZFP41, MAP7D3, GSC2, XPNPEP3, GJD4, GABARAPL1, PTPRE,
FARP1, LGALS3, HNF1A, GLDC, MYL4, CLEC11A, ERMARD, PDE4C, KRT71, COX8C, JHY, SEMA3F, TRAF7, SULF2, XPO6, KRTAP6-1, IFT22, ASTN1, SACK1D, DLEU7, MDP1, XPO7, ANKRD13D, B3GNT4, PSME1,
PPP6R2, POU3F3, EIF4EBP1, OTUD3, COBLL1, EPX, OLFM4, FUT7, CPNE9, ACOX2, AKAP3, HES6, TLCD5, HGFAC, CYS1, CILP2, ACP3, RAB37, SLC35G5, IER5, ALOX15, BLOC1S3, ODF2, FBXW8, ATP2B3,
NT5C3B, SRL, BTC, CLIP1, MAP7D2, FRG2B, SLC25A47, RNFT2, SLC2A8, FAM162B, FAM170A, CRYL1, CHST13, TP53I13, SMAD6, TRPC3, NMUR2, BBS9, CFL2, ZNF253, APBA2, CEP68, YIPF7, SPEM1, JCAD,
TIFAB, UBXN4, COA8, ZBED2, JPH1, FOXD4L5, SRPK3, PRDM12, UBE2Q2, CNTRL, IFNW1, APOD, MBD2, YIPF6, FOXA1, TMEM221, POU4F1, RBM27, ETV2, AQP6, WDFY3, EXOG, ROM1, ERICH6B, LRAT,
AP3B1, H3-5, MXD4, MLF2, TCF7L2, INSRR, TENT5B, PTPRCAP, KCNAB2, CXCL6, SNCB, DOCK8, CD247, C2CD2, ANXA13, BACE2, RABAC1, SAMD14, STRA6, TGM4, SLC45A3, CAMK2B, SCNN1D, CARD8, CDIP1,
ACTL7A, COQ10A, SLC5A10, COCH, NECTIN1, OR2V2, DIP2A, ZNF778, CPA4, NHEJ1, ATP11B, LRRC34, MTRFR, VSIG10, ITGB7, EFHB, C2CD4B, NUSAP1, TAL1, PLOD2, TSPYL4, CFAP251, GLUL, SNX4, IRGC,
CCDC185, PLD4, ZNF155, KLF3, ANKFN1, MAFA, BLCAP, ZNF644, ASGR1, AGGF1, VN1R4, CCDC74B, BRWD1, ISLR, ARPP19, FGF21, IL17D, PKIB, CIDEC, FERMT1, WHAMM, MAP2K1, RADIL, CCDC60, FAM110D,
KCNE5, FRAT2, EN1, RNF5, HADHA, INPP5E, STAG1, PKNOX1, BET1L, TSPOAP1, AKAP12, OR1F1, BTN1A1, GPR143, LRRC23, SDSL, LCN2, PUSL1, KRT33B, IQSEC3, RNF126, AHNAK2, FGF8, IFITM2, TMEM174,
CDK13, PHF11, PTPN18, TTC39C, HDAC8, TRPC7, ERICH4, GFRA3, C16orf89, ATF6B, C2CD4D, PCDHGA7, SPINT1, MAP1LC3B2, HEBP1, TRMT1L, LCE6A, LLGL2, TTC7A, ATP6V0E1, SLC52A1, TMEM40, ASB11, C8orf76, ACRBP,
RNF152, TMEM167B, TAC3, TMEM121B, RSPH4A, LYZL4, CCNDBP1, STARD10, UCN2, CISD1, ZNF3, ZNF623, ATP8B4, MAPRE3, MSLN, DISP2, TCF23, DNAJB12, COMMD5, KRTAP5-10, SIVA1, TUFT1, ATG16L1, TRAFD1, TSPAN2,
ZNF479, ADAMTS13, GPR153, ZNF213, CLDN16, CAPS, SRGAP1, KRTAP10-11, ABTB3, ACAP2, PKP2, AOC3, AP3M1, SIGLEC8, PRICKLE2, PRRC2B, DACT3, FOXO3B, FAM194C, PAPPA2, GSTO1, SLC6A19, CEACAM16, SPRN, PDGFRB,
PPP4R3A, B3GALT2, THRSP, IPCEF1, KNCN, FLVCR2, ZNF514, OR11H4, SLURP1, FABP1, SH2D5, ECH1, CRYBA4, POTEC, INSL4, CCDC68, LMTK3, TRABD, CAVIN3, XIRP1, CYP2C19, GATA4, SELENOP, MAPT, CACNA1A,
PDCD6, NOS1AP, INAFM1, PLK3, TSC22D3, MORN3, SLC6A1, TRAF3IP3, PRSS1, TAC4, LIMA1, BMPR1A, DVL3, FAM241A, NRXN3, AHCYL2, USP29, ENSA, APLP1, KPLCE, USP35, ZFP3, BANF2, ADGRE1, ZNF696,
SPATA3, ZNF655, ZNF684, ANKS6, PRAMEF20, ACTR3B, MAN1B1, SYT6, BHLHA15, TAB3, SLC41A3, PEAK3, SIRT4, EVL, PTCH1, CFAP184, CCNJ, PARD6A, NAT14, RBMS2, BEST3, ATP2B2, HOXC13, ATP2B1, HDAC4,
PNMA2, CYP1A1, PRR30, ACKR5, AMOTL2, MMRN2, LHFPL2, C5AR2, BATF, NEMP2, MYOM2, CHRNA4, PLA2G4B, DSTN, MSGN1, DLGAP5, PRADC1, STC2, YAF2, UBN2, EXOC3L1, IDH3B, DYRK2, MYH7, LBX2,
PIK3C2G, RPGR, ROCK2, RANBP3, DPP3, TSPAN17, GLP2R, AOX1, PRDM15, ZNF346, CACNA1E, NADK, NPAS3, TSC2, DET1, KAT2A, VENTX, TIGD5, RHOC, CRAMP1, MTHFS, KIF20B, LGALS1, ZNF235, ASPHD1,
MICAL3, NKX2-5, LRRC15, MCTS1, GPNMB, MDM4, PTOV1, TAS1R1, GALNT18, RENBP, KLHL22, ANKRD17, BARX2, OSGEPL1, H1-7, C1QTNF4, MS4A4A, NDRG4, ARHGDIA, TPM2, SELE, ADAMTSL4, ZNF565, STXBP1, KNG1,
VPS26A, RAB11A, SMPD3, VPS26B, CCL16, PLEKHN1, GPX5, AIF1L, ZWILCH, RAB35, HAPLN3, SLC15A2, CLPTM1, NTN3, ACTR5, RANBP10, ASB13, ATXN1L, CDC42EP3, ADAM8, OR51A4, PCDHB7, EML1, TEX22, HBE1,
UGT2B7, CYP2U1, TUBB3, TNXB, APMAP, CCDC180, WNT8A, SKAP1, DRAM2, EHMT1, KCTD1, SFTA2, SMC1B, TMEM184B, ECT2L, CORT, RTN4RL2, ARHGEF11, KRT18, WFDC8, RAF1, SPATA19, TMEM54, LCE1B, BNIP3,
ARPIN, TCEA3, ADNP2, IQCF6, CLBA1, FLT3, SLC51A, FCRL1, PGAP6, B4GALNT4, MAPK7, PRRC2C, TMEM52B, FGF11, ACTL9, DUSP14, C10orf71, DEFB134, POTEH, HRH3, COL16A1, CCK, NCAN, ZNF517, CDCA4,
SMIM24, ARLN, HIKESHI, NETO1, SCNN1G, CAB39, DUSP22, NEGR1, MARK4, CSMD2, ARHGAP31, H2AC1, HEXA, LRRC56, IFNA21, HOXA13, GZMH, MBTD1, CCR2, SLC2A6, CABIN1, PIK3IP1, ARHGEF5, H4C13, AMER2,
ASPM, AVPR2, LYPD2, LRTM2, PGM3, TRAM1L1, CAPN15, WDR44, GSDMC, GALP, PMM2, SESN3, MATR3, GARIN1A, IGSF10, TMEM233, GORASP1, RRH, TFF3, PSMD9, FKBP4, BTBD10, PLA2G4F, C14orf119, RPS6KL1,
TUBB2B, SRC, USP17L10, PPIB, DEFA4, KPTN, KIAA1143, S100A9, TSPAN31, EPHA5, ZMYM6, OBI1, HRK, BRAP, PSAP, SLC7A8, SBSPON, HOXD8, DZIP3, DNAI1, RARA, EIF5AL1, RGS9BP, TMEM276, ZBTB39,
RNF181, COP1, ITGA11, ZNF687, KIFC3, SLAIN2, TMPRSS2, SHH, FBXW12, LCA5L, SLC11A1, H3C3, ZC3H15, CNKSR2, SLC7A1, DPPA4, IL1R2, HERC6, LOC391003, DEUP1, BCL2L12, ZNF688, GSTCD, GLMN, EPB42,
EMC10, OCM2, SLC68A1, ZNF577, BRI3BP, PLPPR4, PGLYRP3, TAL2, PPP1R13B, CFAP58, VPS36, CNKSR3, PXDC1, AMER1, VANGL2, SPIDR, CD27, GNRHR, KAZN, USP4, OR6B3, ANKRD24, LINGO4, CLDN11, F3,
CNTN3, CELF6, ZNF468, MAGED1, SLC6A12, RAB3A, SCARA3, ALG10, HNRNPA1L2, STRA8, MARCHF1, RGL3, CCDC181, PDE6G, OR51I2, SNX3, SLC5A5, NCLN, ASB15, MAT1A, ARL8B, GRK2, NIPA2, GID8, RDH14,
OR4A5, ANKRD33B, BCAR1, ZDHHC18, CROCC, ITPKA, CCDC62, UTP14A, HSPA12A, MMP17, THRA, MIDN, P2RY1, GTF3C6, LY6H, FCAMR, DCXR, CCDC191, LY6G5B, SCT, MESP2

Link: https://depmap.org/portal/cell_line/ACH-000485
